G-protein activation
Homo sapiens, miEAA, miRPathDB Reactome mature

microRNAs (6):
- hsa-miR-103a-3p
- hsa-miR-8080
- hsa-miR-1-3p
- hsa-miR-6816-3p
- hsa-miR-107
- hsa-miR-1287-5p
